# spondyloarthropathy

Organism: Xenopus tropicalis
Source: Alliance of Genome Resources disease annotations
Evidence codes: IEA electronic annotation

Heterogeneous group of arthritic diseases sharing clinical and radiologic features. They are associated with the HLA-B27 ANTIGEN and some with a triggering infection. Most involve the axial joints in the SPINE, particularly the SACROILIAC JOINT, but can also involve asymmetric peripheral joints. Subsets include ANKYLOSING SPONDYLITIS; REACTIVE ARTHRITIS; PSORIATIC ARTHRITIS; and others.

Associated genes (7):
- mhc1-uaa (major histocompatibility complex, class I, UA alpha chain): implicated via orthology, IEA based on HLA-B (Hsa)
- tnf (tumor necrosis factor): implicated via orthology, IEA based on Tnf (Mmu)
- mhc1-uca (major histocompatibility complex, class 1, UC alpha chain): implicated via orthology, IEA based on HLA-B (Hsa)
- enpp1 (ectonucleotide pyrophosphatase/phosphodiesterase 1): implicated via orthology, IEA based on Enpp1 (Mmu)
- b2m (beta-2-microglobulin): implicated via orthology, IEA based on B2M (Hsa)
- col2a1 (collagen, type II, alpha 1): implicated via orthology, IEA based on COL2A1 (Hsa)
- il6 (interleukin 6): marker via orthology, IEA based on IL6 (Hsa)

Further genes annotated to more specific terms (37):
- vip (vasoactive intestinal peptide)
- sod2 (superoxide dismutase 2)
- apcs.3 (amyloid P component, serum gene 1)
- LOC116406860 (Fc receptor-like protein 3)
- lta (lymphotoxin alpha)
- LOC116406716 (transporter 2, ATP binding cassette subfamily B member)
- mmp1 (matrix metallopeptidase 1)
- LOC116406858 (high affinity immunoglobulin gamma Fc receptor I-like)
- adipoq (adiponectin, C1Q and collagen domain containing)
- mthfr (methylenetetrahydrofolate reductase (NAD(P)H))
- stat4 (signal transducer and activator of transcription 4)
- ccl4 (C-C motif chemokine ligand 4)
- crp.1 (C-reactive protein, pentraxin-related, gene 1)
- irak1 (interleukin 1 receptor associated kinase 1)
- LOC105946710 (C-C motif chemokine 4 homolog)
- mhc2-daa (major histocompatibility complex, class II, DA alpha)
- thbd (thrombomodulin)
- aspn (asporin)
- stat3.2 (signal transducer and activator of transcription 3, gene 2)
- LOC100491214 (matrix metalloproteinase-18)
- ace (angiotensin I converting enzyme)
- LOC100497748 (thrombomodulin)
- tap2 (transporter 2, ATP-binding cassette, sub-family B (MDR/TAP))
- crp.2 (C-reactive protein, pentraxin-related, gene 2)
- ccr2 (chemokine (C-C motif) receptor 2)
- kdm5a (lysine demethylase 5A)
- ptger4 (prostaglandin E receptor 4)
- pecam1 (platelet and endothelial cell adhesion molecule 1)
- cyp1a1 (cytochrome P450 family 1 subfamily A member 1)
- ptpn22 (protein tyrosine phosphatase non-receptor type 22)
- mhc2-dab (major histocompatibility complex, class II, DA beta)
- jak2 (Janus kinase 2 (a protein tyrosine kinase))
- tap1 (transporter 1, ATP-binding cassette, sub-family B (MDR/TAP))
- stat3 (signal transducer and activator of transcription 3 gene 1)
- LOC100489735 (matrix metalloproteinase-18)
- ano6 (anoctamin 6)
- apcs.2 (amyloid P component, serum, gene 2)

Identifier: DOID:1123
Synonyms: spondarthropathy; spondylarthrosis; spondyloarthropathies
Parent terms: is a arthropathy
Child terms with annotated genes: reactive arthritis (7); spondylitis (28); psoriatic arthritis (15)
